Organism: Caenorhabditis elegans
Source: WormEnrichr library Coexpression Predicted GO Molecular Function 2018
Set type: genes predicted for the term from their co-expression with genes already linked to it

Genes (200):
dyf-18 seb-3 unc-63 twk-29 kcnl-2 lgc-57 toe-1 sbt-1 ser-2 ser-4 tmc-1 exp-1 gar-1 mec-1 snt-4 lev-1 kvs-1 rab-37 irk-1 cng-2 kvs-2 let-363 mec-3 snt-7 kcnl-1
npr-16 tbc-18 dop-2 pde-5 amt-3 acr-19 ubc-17 kvs-3 amt-2 gbb-2 egl-47 trr-1 shl-1 ckk-1 cka-2 ssl-1 daf-37 mapk-15 lgc-28 capa-1 glr-8 kcnl-4 unc-14 flp-9 gbb-1
unc-77 unc-58 abts-1 ccb-1 lim-4 ser-3 unc-2 mgl-3 pdfr-1 nmr-1 pag-3 scd-2 nrps-1 slo-1 pef-1 plc-1 T04C9.1 cpna-5 rrf-3 acr-14 cfi-1 egl-2 gcn-2 npr-3 glr-1
ckr-2 unc-18 unc-13 trp-1 gpcp-1 lgc-10 unc-8 kcnl-3 tig-2 aex-3 C01C4.3 glr-5 dop-1 tyra-3 trk-1 osm-5 gpa-7 exp-2 kvs-4 lgc-30 dgk-1 che-3 ptp-3 clip-1 pezo-1
gar-2 tbc-8 unc-25 acr-12 cup-4 ubr-4 cmk-1 unc-16 npr-1 T08G11.3 npr-18 shk-1 cha-1 mod-5 dop-6 lgc-25 abts-3 syd-1 unc-30 F46F11.1 cal-4 ifta-1 twk-7 shw-3 pmr-1
dop-3 znfx-1 jnk-1 lgc-38 lgc-56 sulp-1 twk-43 tom-1 tag-151 unc-86 twk-17 mec-10 che-7 osm-3 ptl-1 egl-19 npr-27 lgc-41 lgc-26 tbc-16 pde-4 slo-2 cdkl-1 atl-1 gpa-14
lgc-39 lron-14 acr-9 unc-38 dop-5 ser-7 rpm-1 sad-1 cal-8 daf-2 ubr-1 unc-80 ceh-44 unc-103 ift-74 stn-1 phka-1 shw-1 ida-1 Y57G11C.22 unc-10 pde-1 mps-1 lgc-58 tba-5
smg-1 M03C11.1 marc-5 dhhc-11 tag-180 lars-1 mec-7 glc-3 mec-4 cal-2 F10E7.9 unc-31 acr-2 ncx-5 unc-73 mtm-1 snt-3 ncx-4 lgc-4 unc-36 tyra-2 pac-1 rin-1 bbs-4 ric-19

Gene list: ATP-dependent microtubule motor activity (GO:1990939)
